PMC7098175 F3
Homo sapiens, Enrichr library PFOCR Pathways 2023

Study: PMC7098175
Set type: genes read from a pathway figure of a published paper
Resource: https://pfocr.wikipathways.org/

Genes (11):
BAD, BAX, HIF1A, HK2, IGF1, JAK2, LDHA, RHEB, SIRT3, STAT3, TSC2
